Organism: Homo sapiens
Source: Rat Genome Database disease ontology annotations
Evidence codes: IEP expression pattern

Genes annotated directly (1):
- ABCB1 (ATP binding cassette subfamily B member 1): IEP PMID:24590840

Disease: familial temporal lobe epilepsy 3
A temporal lobe epilepsy characterized by simple or complex partial seizures often accompanied by intense feelings of deja or altered awareness and that has material basis in variation in the chromosome region 4q13.2-q21.3.
Identifier: DOID:0060750
Synonyms: epilepsy, familial mesial temporal lobe; ETL3; FMTLE
Parent terms: is a autosomal dominant disease; is a temporal lobe epilepsy; is a Drug Resistant Epilepsy
